Organism: Homo sapiens
Source: Gene Ontology annotations
Aspect: molecular function
Evidence codes: EXP inferred from experiment; IDA direct assay; IEA electronic annotation

Genes annotated directly (6):
- ERO1A (endoplasmic reticulum oxidoreductase 1 alpha): enables, IDA PMID:11707400; IDA PMID:29858230; IEA
- ERO1B (endoplasmic reticulum oxidoreductase 1 beta): enables, EXP PMID:11707400; IDA PMID:21091435; IEA
- GFER (growth factor, augmenter of liver regeneration): enables, EXP PMID:20593814; EXP PMID:22224850; IEA
- P4HB (prolyl 4-hydroxylase subunit beta): enables, IDA PMID:21091435
- QSOX1: enables, EXP PMID:18393449; EXP PMID:22801504; EXP PMID:23704371; EXP PMID:23867277; 4 more
- QSOX2: enables, IEA

GO term: thiol oxidase activity
Catalysis of the reaction: 2 R'C(R)SH + O2 = R'C(R)S-S(R)CR' + 2 H2O2.
Identifier: GO:0016972
Parent terms: is a disulfide oxidoreductase activity; is a oxidoreductase activity, acting on a sulfur group of donors, oxygen as acceptor
Child terms with annotated genes: flavin-dependent sulfhydryl oxidase activity (5)
